Stress Disorder
Homo sapiens, Enrichr library GeDiPNet 2023

Set type: genes associated with a disease
Resource: http://gedipnet.bicnirrh.res.in/

Genes (11):
ADCY8, ANKRD55, CACNA1C, CYRIB, LHX2, PDE4B, PRTFDC1, PTPRVP, RORA, TBC1D2, TLL1
